# Regulation of mRNA Metabolic Process (GO:1903311)

Organism: Homo sapiens
Source: Enrichr library GO Biological Process 2026
Set type: genes annotated to a Gene Ontology biological process
Resource: http://www.geneontology.org/

Genes (21):
SRPK1 IWS1 SRPK2 SAP18 FMR1 CDK11B RNPS1 MAGOH KAT8 RBM8A PNN FXR2 DHX9 SRPK3 HDAC7 ALKBH5 PTCD2 CDK11A NCBP1 ACIN1 FXR1
